Organism: Mus musculus
Source: miEAA, GO Annotations indirect mature

microRNAs (24):
- mmu-miR-743a-3p
- mmu-miR-21a-5p
- mmu-miR-30e-5p
- mmu-miR-338-3p
- mmu-miR-743b-3p
- mmu-miR-15a-5p
- mmu-miR-488-3p
- mmu-miR-150-5p
- mmu-miR-758-3p
- mmu-miR-1264-3p
- mmu-miR-323-3p
- mmu-miR-19b-3p
- mmu-miR-324-3p
- mmu-miR-421-3p
- mmu-miR-9-5p
- mmu-miR-495-3p
- mmu-miR-7b-5p
- mmu-miR-146a-5p
- mmu-miR-29a-3p
- mmu-miR-3108-5p
- mmu-miR-1192
- mmu-miR-471-3p
- mmu-miR-17-5p
- mmu-miR-5107-5p

microRNA set: nuclear-transcribed mRNA catabolic process, deadenylation-dependent decay (GO:0000288)
